Organism: Homo sapiens
Source: Enrichr library Achilles fitness
Set type: genes whose shRNA knockdown changes the fitness of a cancer cell line more than in other lines
Resource: http://www.broadinstitute.org/achilles

Fitness increased (90):
- ADARB2 (adenosine deaminase RNA specific B2 (inactive))
- ADH6 (alcohol dehydrogenase 6 (class V))
- AURKB (aurora kinase B)
- BRD8 (bromodomain containing 8)
- CCNK (cyclin K)
- CDC5L (cell division cycle 5 like)
- CHRNA4 (cholinergic receptor nicotinic alpha 4 subunit)
- CHRNB2 (cholinergic receptor nicotinic beta 2 subunit)
- CISH (cytokine inducible SH2 containing protein)
- COPA (coat protein complex I subunit alpha)
- COX8A (cytochrome c oxidase subunit 8A)
- CSK (C-terminal Src kinase)
- DYNLL1 (dynein light chain LC8-type 1)
- E4F1 (E4F transcription factor 1)
- EBNA1BP2 (EBNA1 binding protein 2)
- EEF2 (eukaryotic translation elongation factor 2)
- EFTUD2 (elongation factor Tu GTP binding domain containing 2)
- ESM1 (endothelial cell specific molecule 1)
- ESRRA (estrogen related receptor alpha)
- EXOSC9 (exosome component 9)
- FAU (FAU ubiquitin like and ribosomal protein S30 fusion)
- FBXL5 (F-box and leucine rich repeat protein 5)
- FOXA3 (forkhead box A3)
- FOXD3 (forkhead box D3)
- FOXP2 (forkhead box P2)
- FRAT1 (FRAT regulator of Wnt signaling pathway 1)
- GALNTL5 (polypeptide N-acetylgalactosaminyltransferase like 5)
- GGPS1 (geranylgeranyl diphosphate synthase 1)
- GGT2P (gamma-glutamyltransferase 2, pseudogene)
- GGTLC1 (gamma-glutamyltransferase light chain 1)
- GGTLC2 (gamma-glutamyltransferase light chain 2)
- GPR142 (G protein-coupled receptor 142)
- GPX1 (glutathione peroxidase 1)
- GYS2 (glycogen synthase 2)
- HNF4G (hepatocyte nuclear factor 4 gamma)
- HOXC10 (homeobox C10)
- IGF2R (insulin like growth factor 2 receptor)
- IRF2BP2 (interferon regulatory factor 2 binding protein 2)
- KCNJ6 (potassium inwardly rectifying channel subfamily J member 6)
- LMNA (lamin A/C)
- LPAR4 (lysophosphatidic acid receptor 4)
- LUC7L (LUC7 like)
- MAP2K3 (mitogen-activated protein kinase kinase 3)
- MDM4 (MDM4 regulator of p53)
- MED14 (mediator complex subunit 14)
- METTL14 (methyltransferase 14, N6-adenosine-methyltransferase non-catalytic subunit)
- MLEC (malectin)
- NEDD8 (NEDD8 ubiquitin like modifier)
- NELL1 (neural EGFL like 1)
- NIT1 (nitrilase 1)
- NUDT1 (nudix hydrolase 1)
- NUP205 (nucleoporin 205)
- NUP93 (nucleoporin 93)
- PDCD1 (programmed cell death 1)
- PKN1 (protein kinase N1)
- PLK2 (polo like kinase 2)
- POLA1 (DNA polymerase alpha 1, catalytic subunit)
- POLR2C (RNA polymerase II subunit C)
- PRPF3 (pre-mRNA processing factor 3)
- PSMA3 (proteasome 20S subunit alpha 3)
- PSMA7 (proteasome 20S subunit alpha 7)
- PSMB3 (proteasome 20S subunit beta 3)
- PSMB5 (proteasome 20S subunit beta 5)
- PSMD11 (proteasome 26S subunit, non-ATPase 11)
- PSMD7 (proteasome 26S subunit, non-ATPase 7)
- PTPN12 (protein tyrosine phosphatase non-receptor type 12)
- RASL11B (RAS like family 11 member B)
- RBBP6 (RB binding protein 6, ubiquitin ligase)
- RBM39 (RNA binding motif protein 39)
- RBM8A (RNA binding motif protein 8A)
- RFC4 (replication factor C subunit 4)
- RPA3 (replication protein A3)
- RPS9 (ribosomal protein S9)
- RUVBL1 (RuvB like AAA ATPase 1)
- SEM1 (SEM1 26S proteasome subunit)
- SF3A1 (splicing factor 3a subunit 1)
- SGCB (sarcoglycan beta)
- SIX6 (SIX homeobox 6)
- SLC16A4 (solute carrier family 16 member 4)
- SLC17A4 (solute carrier family 17 member 4)
- SLC6A9 (solute carrier family 6 member 9)
- SNRPD1 (small nuclear ribonucleoprotein D1 polypeptide)
- SRSF3 (serine and arginine rich splicing factor 3)
- STX6 (syntaxin 6)
- SULT1C4 (sulfotransferase family 1C member 4)
- TACC3 (transforming acidic coiled-coil containing protein 3)
- TPM2 (tropomyosin 2)
- TUBB (tubulin beta class I)
- VARS1 (valyl-tRNA synthetase 1)
- VCP (valosin containing protein)

Fitness decreased (62):
ADI1, ADRA2A, AGAP3, APLP1, ARHGAP17, ATP5MC3, ATXN7, BAG6, C11orf24, CAPN11, CASP8AP2, CLNS1A, COL13A1, DGCR2, DPYD, EGLN1, ERCC6, FOXK2, GPR174, HNRNPLL, ICAM5, IL20, KCNH8, KHSRP, LUZP4,
MYL12A, MYO1A, NCR1, NECTIN4, NLRP3, NUAK1, OGFR, PIP4K2C, POFUT2, PON2, PPP2R2D, PRDX1, PRRG4, PTEN, PTENP1, R3HDM2, RAD9A, RHOA, RPS6KC1, SHC1, SLC14A2, SLC16A6, SORCS3, SPINK1, STK38L,
TAF8, TCF3, TM9SF2, TMPO, TNS1, TRIM27, WFDC5, WNT9B, ZEB2, ZNF124, ZNF417, ZNF579

Set: NCIH1975-lung
